Organism: Homo sapiens
Source: Probes & Drugs

Targets (7):
- CYP2C19 (cytochrome P450 family 2 subfamily C member 19): biochemical pActivity 5.18
- CYP2C9 (cytochrome P450 family 2 subfamily C member 9): biochemical pActivity 7.52
- CYP3A4 (cytochrome P450 family 3 subfamily A member 4): biochemical pActivity 5.47
- PTGER2 (prostaglandin E receptor 2): biochemical pActivity 5.38
- PTGER3 (prostaglandin E receptor 3): antagonist; biochemical pActivity 9.72
- PTGER4 (prostaglandin E receptor 4): biochemical pActivity 5.09
- PTGIR (prostaglandin I2 receptor): biochemical pActivity 4.84

Compound: DG-041
